trehalose catabolic process
Sus scrofa, Gene Ontology annotations

The chemical reactions and pathways resulting in the breakdown of trehalose, a disaccharide that consists of two molecules of glucose and is isomeric with sucrose.

Identifier: GO:0005993
Synonyms: mycose catabolic process; mycose catabolism; mykose catabolic process; mykose catabolism; trehalose breakdown; trehalose catabolism
Parent terms: is a trehalose metabolic process; is a disaccharide catabolic process
Aspect: biological process
Evidence codes: IBA biological aspect of ancestor

Genes annotated directly (1):
- TREH (trehalase): involved in, IBA
